GCDH (Homo sapiens): relations recorded in curated interaction databases

GCDH interacts with A2M (IntAct/BioGRID) [PMID 21163940]; AARS2 (BioGRID) [PMID 34079125]; ACAD9 (BioGRID) [PMID 32877691]; ADRB2 (BioGRID) [PMID 23798571]; APOE (IntAct/BioGRID) [PMID 21163940]; AUH (BioGRID) [PMID 32877691]; BCL2L14 (IntAct/BioGRID) [PMID 30833792]; BRD1 (BioGRID) [PMID 31753913]; BRD7 (BioGRID) [PMID 30940648]; BRD8 (BioGRID) [PMID 31753913]; C1QBP (BioGRID) [PMID 32877691]; CALCOCO2 (BioGRID) [PMID 33545068]; CCNF (BioGRID) [PMID 36114006]; CDC37 (IntAct/BioGRID) [PMID 21163940]; CFTR (IntAct/BioGRID) [PMID 26618866, 36012204]; CLEC16A (BioGRID) [PMID 36538041]; CLPP (IntAct/BioGRID) [PMID 26058080, 31056398, 32628020]; COX8A (BioGRID) [PMID 34079125]; CUL3 (BioGRID) [PMID 35563538]; DLST (IntAct) [PMID 28062662]; ECSIT (IntAct/BioGRID) [PMID 21163940]; EGLN3 (BioGRID) [PMID 26972000]; ETFB (IntAct) [PMID 28062662]; ETFDH (IntAct) [PMID 31491587]; EXOC6 (IntAct/BioGRID) [PMID 21163940].
GCDH interacts with FAF2 (BioGRID) [PMID 26389662]; FBXO6 (BioGRID) [PMID 22268729]; FHIP1A (IntAct) [PMID 34882091]; GATD3 (BioGRID) [PMID 32877691]; GFM1 (BioGRID) [PMID 32877691]; GRB2 (IntAct) [PMID 17474147]; HAPSTR1 (BioGRID) [PMID 33660365]; HINT2 (BioGRID) [PMID 32877691]; HSCB (IntAct/BioGRID) [PMID 28380382]; IMMP2L (IntAct/BioGRID) [PMID 31617661]; ISCA1 (IntAct/BioGRID) [PMID 26186194, 28514442]; KLHL8 (BioGRID) [PMID 33961781]; LMBR1L (BioGRID) [PMID 31073040]; LONP1 (BioGRID) [PMID 32877691]; LRPPRC (BioGRID) [PMID 32877691]; MARS2 (IntAct/BioGRID) [PMID 26186194, 28514442]; MAST1 (BioGRID) [PMID 21163940]; MDH2 (BioGRID) [PMID 32877691]; METTL17 (BioGRID) [PMID 32877691]; MRPS26 (BioGRID) [PMID 32877691]; MRRF (BioGRID) [PMID 32877691]; MTG2 (BioGRID) [PMID 32877691]; MTIF2 (BioGRID) [PMID 32877691]; MTNAP1 (BioGRID) [PMID 32877691]; MTRF1 (BioGRID) [PMID 32877691].
GCDH interacts with MTRF1L (BioGRID) [PMID 32877691]; MYC (IntAct/BioGRID) [PMID 17314511]; NAAA (BioGRID) [PMID 33961781]; NBR1 (BioGRID) [PMID 33545068]; NOS3 (IntAct/BioGRID) [PMID 21163940]; NR2C2 (BioGRID) [PMID 30463901]; OPTN (BioGRID) [PMID 33545068]; PDHA1 (BioGRID) [PMID 34079125]; PHIP (BioGRID) [PMID 31753913]; PMPCA (BioGRID) [PMID 32877691]; PMPCB (BioGRID) [PMID 32877691]; PRKN (BioGRID) [PMID 35256949, 35509820]; PRNP (BioGRID) [PMID 36543142]; PSEN1 (IntAct/BioGRID) [PMID 21163940]; PSEN2 (BioGRID) [PMID 21163940]; RHOA (BioGRID) [PMID 31871319]; RHOH (BioGRID) [PMID 31871319]; RHOJ (BioGRID) [PMID 31871319]; RNF113A (BioGRID) [PMID 35819319]; RNF32 (IntAct/BioGRID) [PMID 21163940]; SCARB2 (IntAct/BioGRID) [PMID 30833792]; SIRT4 (IntAct) [PMID 25525879]; SLC16A11 (IntAct) [PMID 28666119]; SLC25A28 (IntAct/BioGRID) [PMID 30833792]; SNRNP70 (BioGRID) [PMID 29802200].
GCDH interacts with SP100 (BioGRID) [PMID 31753913]; SPRTN (BioGRID) [PMID 33567341]; SSBP1 (BioGRID) [PMID 32877691]; TACO1 (BioGRID) [PMID 32877691]; TAF1 (BioGRID) [PMID 31753913]; TBRG4 (BioGRID) [PMID 32877691]; TES (BioGRID) [PMID 28378594]; TRIM14 (BioGRID) [PMID 29053956]; TRIM33 (BioGRID) [PMID 31753913]; TRIM66 (BioGRID) [PMID 31753913]; TRIM67 (BioGRID) [PMID 36215168]; TRUB2 (BioGRID) [PMID 32877691]; TSFM (BioGRID) [PMID 32877691]; TUBA1C (IntAct/BioGRID) [PMID 26496610]; VWA8 (BioGRID) [PMID 33961781]; XPNPEP3 (BioGRID) [PMID 33961781]; ZRANB1 (BioGRID) [PMID 35944360].